# innate lyphoid cell (ILC), small intestine

Organism: Homo sapiens
Source: Human Reference Atlas ASCT+B tables
Organ: small intestine

Protein markers (3):
IL7R, KIT, KLRB1

Located in: Lamina propria/Gut associated lymphoid tissue (GALT)
